Organism: Caenorhabditis elegans
Source: WormCat

Genes (23):
tpxl-1, bub-3, mdf-2, cpar-1, spd-3, mei-2, lin-5, let-99, cls-3, aspm-1, txdc-9, zyg-8, cls-1, icp-1, spd-1, mdf-1, knl-3, zyg-9, knl-1, bmk-1, cls-2, tac-1, san-1

Category: Cell cycle: meiotic/mitotic spindle
